Organism: Gallus gallus
Source: Gene Ontology annotations
Aspect: biological process
Evidence codes: IBA biological aspect of ancestor; IEA electronic annotation; ISS sequence or structural similarity

Genes annotated directly (4):
- FBXO7 (F-box protein 7): involved in, IEA
- FUNDC1 (FUN14 domain containing 1): involved in, ISS; IBA; IEA
- PARK2 (parkin RBR E3 ubiquitin protein ligase): involved in, IEA
- PINK1 (PTEN induced putative kinase 1): involved in, IBA; IEA

Genes annotated directly: involved in, IBA (6):
RB1CC1, WIPI2, WDR45B, ATG2A, ATG3, FUNDC2

Further genes annotated to more specific terms (33):
- NIPSNAP3A (nipsnap homolog 3A)
- SNX7 (sorting nexin 7)
- UBXN6 (UBX domain protein 6)
- ATG4C
- ULK1
- AMBRA1
- OGT (O-linked N-acetylglucosamine (GlcNAc) transferase)
- SPATA18 (spermatogenesis associated 18)
- ATG4A
- RIMOC1 (RAB7A interacting MON1-CCZ1 complex subunit 1)
- ARHGAP26 (Rho GTPase activating protein 26)
- MAP1LC3B (microtubule associated protein 1 light chain 3 beta)
- SQSTM1 (sequestosome 1)
- ATG4B
- ATG10
- PHB2 (prohibitin 2)
- MFN2 (mitofusin 2)
- ATG14
- ULK2
- BNIP3 (BCL2 interacting protein 3)
- LRBA (LPS responsive beige-like anchor protein)
- NIPSNAP2 (nipsnap homolog 2)
- OPTN (optineurin)
- GABARAPL2 (GABA type A receptor associated protein like 2)
- ARFIP2 (ADP ribosylation factor interacting protein 2)
- ATG7
- BECN1 (beclin 1)
- ATG9A
- CLEC16A (C-type lectin domain family 16 member A)
- NIPSNAP1 (nipsnap homolog 1)
- ULK3 (unc-51 like kinase 3)
- LOC107055991 (autophagy-related protein 9A-like)
- EIF2S1 (eukaryotic translation initiation factor 2 subunit alpha)

GO term: autophagy of mitochondrion
The autophagic process in which mitochondria are delivered to a type of vacuole and degraded in response to changing cellular conditions.
Identifier: GO:0000422
Parent terms: is a autophagy
Child terms with annotated genes: mitophagy (35); mitophagy by internal vacuole formation (1)
